Organism: Xenopus tropicalis
Source: Alliance of Genome Resources disease annotations
Evidence codes: IEA electronic annotation

Associated genes (2):
- znhit3 (zinc finger, HIT-type containing 3): implicated via orthology, IEA based on ZNHIT3 (Hsa)
- igf1 (insulin like growth factor 1): marker via orthology, IEA based on IGF1 (Hsa)

Disease: PEHO syndrome
A brain disease that is characterized by extreme cerebellar atrophy due to almost total granule neuron loss.
Identifier: DOID:0080539
Synonyms: infantile cerebellooptic atrophy; PEHO; progressive encephalopathy with edema, hypsarrhythmia, and optic atrophy
Parent terms: is a West syndrome; is a neurodegenerative disease; is a brain edema; is a optic atrophy
